RPS17A (Saccharomyces cerevisiae): relations recorded in curated interaction databases

RPS17A interacts with AAC1 (IntAct) [PMID 16429126]; AAR2 (IntAct) [PMID 16429126]; ARD1 (IntAct) [PMID 16429126]; BMS1 (IntAct) [PMID 16429126]; EMG1 (IntAct) [PMID 16429126]; ESF1 (IntAct) [PMID 16429126]; GBP2 (IntAct) [PMID 16429126]; IMD3 (IntAct) [PMID 16429126]; IMP3 (IntAct) [PMID 16429126]; IMP4 (IntAct) [PMID 16429126]; KRI1 (IntAct) [PMID 16429126]; KRR1 (IntAct) [PMID 16429126]; LTV1 (IntAct) [PMID 16429126]; MRPS5 (IntAct) [PMID 16429126]; NAB2 (BioGRID) [PMID 19840948]; NAF1 (BioGRID) [PMID 15798213]; NET1 (IntAct) [PMID 16429126]; NHP2 (IntAct) [PMID 16429126]; NOB1 (IntAct) [PMID 16429126]; NOC4 (IntAct/BioGRID) [PMID 12150911, 16429126, 28244370, 29361028]; NOP14 (IntAct/BioGRID) [PMID 12150911, 16429126]; NOP56 (IntAct) [PMID 16429126]; NOP58 (IntAct/BioGRID) [PMID 12150911, 16429126]; ORC1 (BioGRID) [PMID 20595233]; PGK1 (IntAct) [PMID 16429126].
RPS17A interacts with PNO1 (IntAct) [PMID 16429126]; PUS1 (IntAct) [PMID 16429126]; PWP2 (IntAct/BioGRID) [PMID 16429126]; RCL1 (IntAct) [PMID 16429126]; RPF2 (IntAct/BioGRID) [PMID 21926967, 23788678]; RPL13A (IntAct) [PMID 16429126]; RPL18A (IntAct) [PMID 16429126]; RPL35A (IntAct) [PMID 16429126]; RPL36A (IntAct) [PMID 16429126]; RPL7A (IntAct) [PMID 16429126]; RPS13 (IntAct) [PMID 16429126]; RPS17B (IntAct) [PMID 16429126]; RPS20 (IntAct) [PMID 16429126]; RPS3 (IntAct) [PMID 16429126]; RPS5 (IntAct) [PMID 16429126]; RRP12 (IntAct/BioGRID) [PMID 16429126]; RRP9 (IntAct) [PMID 16429126]; SLF1 (BioGRID) [PMID 22271760]; SYS1 (IntAct) [PMID 16429126]; TAF13 (IntAct) [PMID 16429126]; TOM1 (BioGRID) [PMID 27552055]; TRA1 (IntAct) [PMID 16429126]; TSR1 (IntAct/BioGRID) [PMID 16429126]; UTP15 (IntAct) [PMID 16429126]; UTP18 (IntAct) [PMID 16429126].
RPS17A interacts with UTP20 (IntAct) [PMID 16429126]; UTP23 (IntAct) [PMID 16429126]; UTP4 (IntAct) [PMID 16429126]; UTP6 (IntAct) [PMID 16429126].